# paralytic ileus

Organism: Rattus norvegicus
Source: Rat Genome Database disease ontology annotations
Evidence codes: ISO sequence orthology

Genes annotated directly (1):
- Mocs2 (molybdenum cofactor synthesis 2): ISO from ClinVar PMID:10053004

Identifier: DOID:8442
Parent terms: is a ileus
